GO0006003 fructose 2 6 bisphosphate metabolic process
Homo sapiens, miEAA, miRWalk GO mature

microRNAs (7):
- hsa-miR-92b-3p
- hsa-miR-26b-5p
- hsa-miR-335-5p
- hsa-miR-181a-5p
- hsa-miR-330-3p
- hsa-miR-122-5p
- hsa-miR-21-5p
